# DACH1 (dachshund family transcription factor 1)

Organism: Homo sapiens
Source: ChEA3 tissue library, liver
Content: genes co-expressed with the factor in samples of this tissue

Co-expressed genes (300):
RP11-557C9.1, CST9, GPR139, PGR, BRIX1P1, NKAIN1, RP11-575N15.1, CTD-2008P7.6, PRLR, PXDNL, RP11-88E18.1, SDK2, RGS22, RP11-16O13.1, TNRC18P1, ESR1, ZNF107, HCAR1, WASF5P, TESMIN, TRPS1, NHLH2, HNRNPA1P14, ERBB4, CTD-2046J7.1,
TBC1D9, CHCHD3P1, HIVEP3, REPS2, RP11-124L9.2, ITIH6, GATA3, BPTF, ADCY1, BCAS3, ZNF808, ZNF415P1, ARHGAP35, RIMS1, PRKACB, ZNF138, HOXB13, PHF21B, RP11-486B10.4, THSD4, ARSG, RAD17P1, EVL, TPSG1, PRR12,
VWA2, GRAMD4P8, ZNF92, ZNF680P1, ZNF610, MED13, MYB, ELAPOR1, RP11-115D7.3, ABO, NUFIP2, PRR36, USP17L19, TEAD2, MED13L, SRGAP1, NAALADL2, RP11-376N17.4, LRGUK, SLC39A6, CMYA5, PREX1, CBX1P2, ARID2, SLC25A39P1,
IRX5, BCL2, ZNF83, SYCP2, NCKAP5, MTND2P31, ARHGEF38, OR4C5, ADGRV1, INPP4B, KMT2C, LDLRAD4, RP11-1264N5.1, CASZ1, VAV3, PPM1D, ALMS1, FTH1P2, FLT3, APPBP2, FRYL, MPPED2, MRTFB, BICRAL, CELSR2,
GARIN3P1, ZNF736, PROB1, TET2, LATS1, KB-1562D12.2, PIK3R3, AC004813.1, ZMYND8, PTGER3, AL136097.1, AL121578.5, FAM222B, RP11-269G24.8, FSIP1, AC012513.4, CTB-179I1.2, ZNF609, CHD6, GREB1L, CRACR2A, SYTL2, KAT6B, PCDHGA5, AL050303.11,
ZNF473, ZNF644, ZNF480, PHC3, ZNF662, AL023875.1, BRWD1, MTND1P32, PCDHGA9, DPRXP4, GUSBP3, SERTAD4, OMG, PCDHGB9P, POTEI, PCDHGB8P, GUCY1B2, RC3H1, ANKRD50, ATF7IP, PSMD10P1, SLC4A7, CTPS2, N4BP2L2, KLF8,
ZNF701, RP11-589F5.4, C1QBPP2, SRPK2, TANC2, TXLNG, SHANK2, OSBPL9P4, SYAP1, MTND2P26, SLC2A3P2, NFIC, FOXA1, RABEP1, ANKRD36, CH17-64J14.4, CACNG4, ZNF528, PRDM2, SETD2, PCDHA9, LA16C-431H6.6, MTND1P11, ARID1A, EIF5P1,
SMAD2, RP11-157K17.5, ZNF766, TLK2, ARHGAP32, ZNF844, ZNF43, PCDHGB1, FAM106DP, RP11-98J23.1, ZNF254, RP11-124L9.1, SPDEF, LCOR, TACR1, ZNF117, NRIP1, EP300, RPS6KB1, MROH4P, RAPGEF6, HERC1, RP11-311D14.1, SPICE1, SPEN,
SYDE2, SPDYE3, EFCAB13, BCLAF3, ZNF91, NEBL, SCAI, HELB, SNRNP70, SARM1, RHOH, UBN2, ZNF264, ZNF519, MYO6, MBD5, GAMTP2, ANKRD36B, SHPRH, PBX1, SUPT6H, RP11-345P4.6, ZNF611, ASH1L, ARID1B,
AC017081.1, AC017081.3, LRBA, NIPBL, RERG, MAGI3, TBC1D8B, GAB1, ZNF836, NAIP, ZNF347, ZNF708, RP11-723O4.6, ZNF273, ARHGEF6, RP11-1023L17.1, TMEM182, RP11-436M15.1, PHF12, MIPOL1, MAPT, ADAM22, DDX3P1, ZNF525, RP11-497H16.5,
NBEA, ABCA5, GYG2P1, SEPHS1P1, CSPG4P12, CCDC125, ZFHX2, ZNF562, RAB30, PCF11, SPATA31G1, BRAF, PHACTR4, ZNF439, MDM4, REXO1L1P, SPEF2, NSD3, SKIL, ERV3-1, GOSR1, ASTN2, RBM26, ICE2, AC073333.1,
MECP2, RPS6KA5, SETBP1, ORC4, YLPM1, FAM227A, KMT2D, AF111168.1, LLNLR-304A6.2, USP17L20, OR4A14P, DNAI1, NEDD4, TMEM212, LONRF2, EXOC4, SPAG17, MTND5P29, PAPOLB, PCDHGA8, ZNF440, BLTP2, RP5-1063M23.3, ZNF397, MTCL2
